ISWI-type complex
Sus scrofa, Gene Ontology annotations

Any nuclear protein complex that contains an ATPase subunit of the imitation switch (ISWI) family. ISWI ATPases are involved in assembling chromatin and in sliding and spacing nucleosomes to regulate transcription of nuclear RNA polymerases I, II, and III and also DNA replication, recombination and repair.

Identifier: GO:0031010
Parent terms: is a SWI/SNF superfamily-type complex
Child terms with annotated genes: CHRAC (2); NURF complex (5); ACF complex (1); RSF complex (2); WICH complex (2); NoRC complex (1); CERF complex (4)
Aspect: cellular component
Evidence codes: IEA electronic annotation

Genes annotated directly (3):
- CECR2 (CECR2 histone acetyl-lysine reader): part of, IEA
- SMARCA1 (SWI/SNF related, matrix associated, actin dependent regulator of chromatin, subfamily a, member 1): part of, IEA
- SMARCA5 (SWI/SNF related, matrix associated, actin dependent regulator of chromatin, subfamily a, member 5): part of, IEA

Further genes annotated to more specific terms (9):
LUZP1, BAZ1B, BPTF, CHRAC1, BACC1, RBBP7, HMGXB4, POLE3, RSF1
